P granule organization
Canis lupus familiaris, Gene Ontology annotations

A process that is carried out at the cellular level which results in the assembly, arrangement of constituent parts, or disassembly of polar granules, cytoplasmic, non-membranous RNA/protein complex aggregates in the primordial germ cells of many higher eukaryotes.

Identifier: GO:0030719
Synonyms: polar granule organisation; polar granule organization and biogenesis
Parent terms: is a organelle organization; part of germ plasm assembly
Aspect: biological process
Evidence codes: IBA biological aspect of ancestor; IEA electronic annotation; ISS sequence or structural similarity

Genes annotated directly (2):
- PLD6 (phospholipase D family member 6): involved in, IEA; ISS
- TDRD5 (tudor domain containing 5): involved in, ISS

Genes annotated directly: involved in, IBA; IEA (4):
- TDRKH (tudor and KH domain containing)
- TDRD7 (tudor domain containing 7)
- TDRD1 (tudor domain containing 1)
- TDRD6 (tudor domain containing 6)
